Phenotype: sparse vibrissae
Species: Rattus norvegicus
Database: Rat Genome Database, Mammalian Phenotype annotations
Description: few and widely spaced stiff hairs that project from the face around the nose of most mammals, and which act as touch receptors
Identifier: MP:0001283
Synonyms: sparse contour hair; sparse sinus hair; sparse touch hair; sparse whiskers
Parent terms: is a abnormal vibrissa morphology

Genes whose perturbation gives this phenotype (1):
- Dsg4 (desmoglein 4): PMID:15617564
